# monoatomic anion:sodium symporter activity

Organism: Bos taurus
Source: Gene Ontology annotations
Aspect: molecular function
Evidence codes: IEA electronic annotation

Enables the transfer of a solute or solutes from one side of a membrane to the other according to the reaction: monoatomic anion(out) + Na+(out) = monoatomic anion(in) + Na+(in).

Genes annotated directly (1):
- SLC5A5 (solute carrier family 5 member 5): enables, IEA

Further genes annotated to more specific terms (14):
SLC6A12, E1BHC0, SLC6A13, SLC18A2, SLC6A6, SLC12A3, SLC12A1, SLC6A3, SLC6A1, SLC12A2, SLC6A11, SLC6A4, SLC6A8, SLC6A2

Identifier: GO:0015373
Parent terms: is a monoatomic anion:monoatomic cation symporter activity; is a solute:sodium symporter activity
Child terms with annotated genes: sodium:iodide symporter activity (1); sodium:chloride symporter activity (14)
